# negative regulation of peptidase activity (GO:0010466)

Organism: Caenorhabditis elegans
Source: WormEnrichr library GO Biological Process 2018
Set type: genes annotated to a Gene Ontology biological process

Genes (9):
- srp-3 (Serpin domain-containing protein)
- cri-2 (Putative metalloproteinase inhibitor tag-225)
- srp-2 (Serpin domain-containing protein)
- sbt-1 (Neuroendocrine protein 7B2)
- srp-8 (Serpin domain-containing protein)
- srp-6 (Serpin domain-containing protein)
- srp-7 (Serpin domain-containing protein)
- timp-1 (NTR domain-containing protein)
- srp-1 (Serpin domain-containing protein)
